Organism: Homo sapiens
Source: DisGeNET, all sources
Class: Disease or Syndrome

Score below 0.1, mostly text-mined (7):
DSG1 EDNRB EDNRA EXT1 SPINK5 SETBP1 DSG4

Disease: Staphylococcal Scalded Skin Syndrome
UMLS: C0038165
